# dolichyl-phosphate beta-D-mannosyltransferase activity

Organism: Candida tropicalis MYA-3404
Source: Gene Ontology annotations
Aspect: molecular function
Evidence codes: IEA electronic annotation

Catalysis of the reaction: GDP-mannose + dolichyl phosphate = GDP + dolichyl D-mannosyl phosphate.

Genes annotated directly (3):
- DPM2 (Dpm2p): enables, IEA
- DPM1 (dolichyl-phosphate beta-D-mannosyltransferase): enables, IEA
- DPM3 (Dpm3p): enables, IEA

Identifier: GO:0004582
Synonyms: dolichol-phosphate-mannose synthase activity; DPM synthase activity
Parent terms: is a mannosyltransferase activity
